Organism: Homo sapiens
Source: Harmonizome dataset PFOCR Pathway Figure Associations 2023
Set type: pathway

Genes (8):
- OTP (orthopedia homeobox)
- RAN (RAN, member RAS oncogene family)
- RANBP1 (RAN binding protein 1)
- RANBP2 (RAN binding protein 2)
- RANBP3 (RAN binding protein 3)
- RANGAP1 (Ran GTPase activating protein 1)
- RCC1 (regulator of chromosome condensation 1)
- SUMO1 (small ubiquitin like modifier 1)

Gene set: PMC1933372__F3
RAN regulation pathway constituents exhibiting abundance changes, with a figure adapted from the GeneGo MetaCore database (Pathway Figure Optical Character Recognition, )
Study: PMC1933372
Link: https://pfocr.wikipathways.org/figures/PMC1933372__F3.html
